ICX5609062
Homo sapiens, Probes & Drugs

Targets (6):
- RARA (retinoic acid receptor alpha): biochemical pActivity 6.03
- RARB (retinoic acid receptor beta): biochemical pActivity 6.04; cellular pActivity 6.52
- RARG (retinoic acid receptor gamma): biochemical pActivity 6.05; cellular pActivity 6.58
- RXRA (retinoid X receptor alpha): biochemical pActivity 6.82; cellular pActivity 6.39
- RXRB (retinoid X receptor beta): biochemical pActivity 7.06; cellular pActivity 6.31
- RXRG (retinoid X receptor gamma): biochemical pActivity 7.62; cellular pActivity 6.39
